Organism: Homo sapiens
Source: MSigDB 2026.2.Hs, KEGG MEDICUS pathways

Members (27):
EPHB2 TUBA4A TUBB EFNB1 PIK3CB TUBA3D GSK3B PIK3CD TUBB3 TUBA1B TUBB2A TUBB4A TUBA8 AKT2 AKT1 TUBA3E TUBA1A TUBB8 MAPT TUBB1 TUBA1C TUBB6 TUBB4B TUBA3C TUBB2B
AKT3 PIK3CA

Gene list: KEGG_MEDICUS_REFERENCE_EFNB1_MAPT_AXON_GUIDANCE_SIGNALING
Pathway Definition from KEGG: EFNB1 -> EPHB2 -> PI3K -> PIP3 -> AKT -| GSK3B -> MAPT == (TUBA+TUBB). EFNB1-MAPT axon guidance signaling. Pathway ID: N01858. Pathway type: Reference. Pathway class: nt06541 Cytoskeleton in neurons.
Exact source: N01858
